# forelimb digit 5 phalanx pre-cartilage condensation

Organism: Mus musculus
Source: Alliance of Genome Resources curated wild-type expression
Aspect: anatomical structure

Genes expressed here (2):
- Gli1 (GLI-Kruppel family member GLI1): (TS21, RNA in situ) PMID:9152005
- Sox9 (SRY (sex determining region Y)-box 9): (TS21, RNA in situ) PMID:20034107

Identifier: EMAPA:17723
Parent terms: is a forelimb phalanx pre-cartilage condensation; part of forelimb digit 5 mesenchyme
